Organism: Mus musculus (genes given as human orthologs)
Source: Harmonizome dataset MPO Gene-Phenotype Associations
Set type: phenotype
Association: gene-phenotype associations from phenotyping studies of knockout mice
Measurement: association by various assays depending on phenotype

Genes (11):
CCKBR, SLC40A1, UMOD, CP, FOXP2, TFR2, IREB2, HMOX1, PCMT1, FTH1, HAMP

Gene set: abnormal circulating ferritin level
deviation from the normal concentration of ferritin, a ubiquitous intracellular protein that stores iron and releases it in a controlled fashion; some ferritin is also found in the blood and is measured in tests for overall iron levels, anemia and chronic diseases (Mammalian Phenotype Ontology, MP_0011889)
Link: http://www.informatics.jax.org/searches/Phat.cgi?id=MP:0011889
